Gene set: positive regulation of natural killer cell differentiation
Species: Homo sapiens
Database: Harmonizome dataset GO Biological Process Annotations
Description: Any process that activates or increases the frequency, rate or extent of natural killer cell differentiation. (Gene Ontology, GO_0032825)
Link: http://amigo.geneontology.org/amigo/term/GO:0032825
Set type: biological process
Association: gene-biological process associations from curated gene annotations
Measurement: association by literature curation

Genes (8):
- ZBTB1 (zinc finger and BTB domain containing 1)
- GAS6 (growth arrest specific 6)
- STAT5B (signal transducer and activator of transcription 5B)
- IL15 (interleukin 15)
- STAT5A (signal transducer and activator of transcription 5A)
- FLT3LG (fms related receptor tyrosine kinase 3 ligand)
- IL21 (interleukin 21)
- AXL (AXL receptor tyrosine kinase)
